Organism: Homo sapiens
Source: GTRD 20.06 (part 5 of 6)
Method: at least one ChIP-seq meta-cluster of the factor in the promoter, -1000 to +100 bp from the transcription start site

Bound genes, continued:
PRODHLP, TSG101, RN7SL413P, LOC105372295, FOS, ENSG00000206120, CDC25B, PIMREG, AC007834.1, SP6, CPNE2, CCDC88C-DT, ENSG00000239539, CARMIL1, DENND1B, TOX, DNAJC2, TOLLIP-DT, ACADL, ZNF397, TENT5C-DT, ZEB2-AS1, ARAP2, TNFRSF10A, ZNF790,
ADM2, KMT5B, MLEC, ZNF517, CASZ1, IGSF9, AREG, AC110058.1, LOC124903667, NDUFA2, CLPB, ZNF43, SLC25A5-AS1, OSBPL8, AC010997.3, RPL21P25, IL5RA, ENSG00000225506, CENPP, JRK, CDK5RAP3, AKAP12, CCDC7, ENSG00000267348, TBX3,
OCIAD1, APPL2, HDAC9, NEDD4L, DCUN1D1, CHIC1, EMB, ENSG00000257622, AL133346.1, PPP1R12A, DCDC1, COA4, MEIG1, SVEP1, KICS2, HOOK2, CDNF, ARL3, MRGBP, PKM, ENSG00000279430, FDX1, AP1M1, GIPC1, ENSG00000264148,
ENSG00000237021, PFN1, NECAB3, AGK-DT, MIR3686, MORN1, ID1, THAP12, AC243830.2, PCNP, PCDHA7, LOC124903931, ENSG00000277269, RPL13, TRPT1, LHFPL6, PTPN23, HS3ST2, NDUFS1, FNBP1L, ZNF222, PPIE, SS18L1, RNASE11-AS1, LOC389199,
RAB19, SPRYD7, KDM7A-DT, HSD17B3-AS1, AL161938.1, ATP13A3, H1-10, CFAP95, DIMT1, MELK, FBXO16, MMACHC, CPNE5, SOX3, SIX1, RNU6-481P, LRRC3-DT, DLGAP2, RNVU1-15, ZNF426-DT, HCG9, UQCRC1, UBE2Q2P6, MRPS24, CXXC4,
ADGRG6, UBE2M, ZEB1-AS1, IDH2, MPZL2, MIR1258, ENSG00000279925, TIGD3, ITGB1, UBE2K, CAPN1, AL592071.1, ENSG00000255507, DERA, VPS53, NRGN, NANOS1, AC010761.2, DNAJC14, ARL5B, LRRD1, SIKE1, TAF15, CSRP1-AS1, HEXIM2,
FGF14-AS2, P2RX2, LACTB, COX14, AC244453.2, PALM2AKAP2-AS1, PHYH, TM2D2, KRT87P, OGFRL1, AC008608.2, PNPLA2, BOLL, ENSG00000115239, ST7L, TAF1C, RNF217, AC127002.2, DEFB1, NICN1, ENSG00000278822, ENSG00000228485, DENND1A, SP1, ACBD5,
ZNF675, TSPAN31, ECEL1, VXN, TAFA1, AC104985.1, CLEC14A, NKAP, EN1, SOX21, ONECUT1, SPINT1, PEX10, OXCT1, SLC9A5, ZBTB37, PSMC5, DYRK2, ZMPSTE24, LINC00652, EFHD1, KY, ZBTB11-AS1, RHPN1, KCNJ5-AS1,
TRAPPC4, FBXO7, TSC22D1-AS1, NRIP3-DT, IZUMO2, CYB5D2, M1AP, WSCD2, RNA5SP532, MIR3124, MIR17HG, AC051619.6, ATP6V1B2, PREX1, DCLK2, SLC8B1, SNX30, FBXL7, EID3, ZNF277, MAF, PWWP2A, FAM193A, ENSG00000259577, GUSBP5,
PGR, NELFCD, ENSG00000255508, MATR3, SPOCD1, CWF19L1, ZMIZ1-AS1, DNAJB12, SNHG10, ADIPOR2, ENSG00000225234, TGM2, DYNC1I2, STX10, LINC02205, FBRSL1, THAP10, ATP6V0D1-DT, TOMM40L, AKAP1, MTARC2, NISCH, MIR1302-3, RPS5, CFAP144,
CDC42BPB, SEC61G-DT, CHAF1A, SLC39A9, MLLT6, ENSG00000264775, INTU, PRTFDC1, STK3, CLASP1, FAM133GP, SMIM24, PHLDA3, ENSG00000250519, MKS1, ENSG00000214796, KMT2E, KPTN, COCH, PEX11B, AL139384.2, FRMD6, LRIG2-DT, PKNOX2-DT, SLC16A14,
ENSG00000214646, SMYD3, SIN3B, EIF4EBP2, TRBJ2-7, RPL8P5, ZNF460, TMEM160, FGF14-IT1, LAGE3, DGAT1, KCNJ6, AC116036.2, TTC27, FAM199X, ARPC2, UBXN7-AS1, SAXO2, RPP14, HSD17B12, EHMT2, NDE1, ENSG00000273870, TMEM219, MRPL19,
EGR1, UBB, RAC3, PTGIS, WDR62, FASTKD1, PDE1B, GMEB2, HSD17B11, SNX16, TCEA3, WLS, SNORD48, LARGE1-AS1, TWIST2, CCDC90B, INSYN2A, ANKRD33, ESRP2, TNPO1, KANK3, PTK6, NOL11, XPOTP1, UGT8,
TRABD2B, KLC2, ENSG00000259923, MIR378A, CDKL1, RB1CC1, AGAP1-IT1, HMX3, OSTM1, CFAP20DC, DVL2, AC108488.1, AGL, TNFRSF11A, ENSG00000213888, IFIH1, TTBK2, ZC3H7A, AFAP1, MATN1-AS1, APP, LOC105370969, ENSG00000249593, LINC02944, NAB1,
RAD51D, USP39, SOD1, PTPRH, BHLHE40, GPD2, ADM, ENSG00000267321, CCDC38, ATP9B, ZNF16, MIR367, AL133396.2, ZNF691, ENSG00000239881, TRAPPC5, CYB5R2, SAPCD2, ENSG00000260572, NIF3L1, M6PR, C19orf53, TMEM271, NR2E1, RAB42,
PTS, FLT3LG, EIF1AD, LRPPRC, LINC00237, TOM1L1, NAA50, SLC35A3, TIAL1, SEC11A, AC012574.1, YPEL5, SUZ12, GNAQ, FASTK, PAK1, MRPL10, STEAP4, SEMA3B, KDM5B, AC004825.2, DKKL1, NME2, RAB13, USB1,
KLRG2, SHISA2, ATF5, ENTPD3, CRYBG1, ZEB1, RCE1, ELAVL2, NOSIP, BIN1, MRTFA, ISCU, DRGX, SEPTIN2, PRDX1, SGIP1, SP5, ISOC1, GTPBP2, NHP2, SPHK2, PSMD4, ENSG00000223571, AL592424.1, JAK2,
FADS6, SERINC4, KCNC3, SFSWAP, TAOK3, GRAMD2B, CFAP91, OXR1, YWHAB, PITPNA, CCNA1, PRPF31, MNMIP1, DRAM1, MIR2113HG, AC090115.1, ANKRD9, ENSG00000267360, RAB7A, ENTR1, TMEM39A, CCNDBP1, PSME2, PLAAT5, HILPDA-AS1,
EFHC1, FGF10, HUS1, RELT, SNPH, GSDME, TMEM54, UFC1, CANX, PCLAF, PTCHD4, SUOX, PBXIP1, TRAPPC3, OR2AT2P, ENSG00000257343, MSC-AS1, DCXR-DT, ENSG00000278957, MACROH2A2, UNC5A, CENPL, FBH1, C1QL3, PSMD7,
RIOK2, CAND2, MTF1, CASKIN1, INA, STUB1, CHFR, LAMTOR5-AS1, KNTC1, PARP12, LOC124902727, MBD2, ENSG00000273154, CKB, LYRM2, ENSG00000278952, SH3TC2, RNA5SP75, KCNQ2, MIR153-1, DOK7, POM121L2, PDCD6IP, LRRN1, KLK1,
ENSG00000261832, LYRM1, ENSG00000280303, RLF, PABPC5-AS1, SLC7A10, CRISPLD1, MIR548H4, ENSG00000225979, MLX, PRPF40A, SRL, SMC1B, NR2F1-AS1, FAM53B, ENSG00000268723, MEAF6, MMAB, RASL11B, ANGPT1, TPP2, BIVM, LINC03009, CTDSPL2, ZBTB41,
PIGA, KXD1, SNRPA1, NME9, FAM120C, ENSG00000182621, SH3TC1, PPA2, ZNF702P, CCNP, ENSG00000271538, SNX31, KANK2, LOC107984851, FECH, CHRNA3, NRG1, ERICH5, SPTLC1P1, EIF5B, NUGGC, FAM78A, PLCXD1, ENSG00000130703, TAPBP,
AC117944.1, CDH13-AS2, DHX32, ENSG00000258806, TTC12-DT, SCN3A, CINP, CYP2T1P, EPS15-AS1, DANT2, TFAP2A, RPL10, FGF5, ZNF382, SLC13A4, MTND5P3, NACA4P, CRB3, ENSG00000228709, EEF2K, PMM1, NINJ1, PPM1A, ENSG00000283251, GATC,
AL691482.3, EPHA6, DNAI2, ENSG00000267642, PRKCSH, ENSG00000225216, CTXN2, TIRAP-AS1, ARHGEF40, ST8SIA4, CAP1P2, AC090630.1, ZNF574, RGS4, PICALM, AC079328.2, RPGRIP1, CCDC180, ODAD1, ACO2, STAMBPL1, ENSG00000236519, FHIP1A, AL162713.1, C3orf85,
C19orf47, MCRIP2, SNORD54, BYSL, KMT2D, DNAH12, FBXW7, PANK1-AS1, MYDGF, DUS3L, DVL1, TMEM120B, PTTG1, REST, TRPM6, OSBPL10, ENSG00000267146, ARF1, ACADM, CMTM4, CCND2, MGST1, ME1, ENSG00000249846, ZNF169,
AC053503.5, NIT2, AC004817.3, SGSM2, AS3MT, MAP4K3, ENSG00000279082, ENSG00000250339, FNIP2, ETNK1-DT, CRHR2, AC005786.2, AL359710.1, SLC16A13, DDHD1, BEND5, ADCY5, KATNB1, CNTN4, CDV3, GIPR, INTS2, HYOU1, HMGN1P32, PRR16,
ITFG1, RPS20P29, SERPINA10, ENSG00000261002, CYFIP2, AC114730.1, ENSG00000249141, MMS22L, COQ5, ELP6, FBXO36, ENSG00000248235, TEX26-AS1, ENSG00000251151, DNAJC1, TBP, ZNF516-AS1, NOAZFP, PROSER2, ADGRE5, CDK11B, AL109945.1, ZIC3, SPHK1, RPP25L,
PSD3, CDKN2B, CIAO1, KIAA1549, EPCAM, SMARCAL1, ENSG00000213160, RFPL4AP1, ENSG00000259788, ENSG00000226074, RFX6, MUC17, CNTNAP1, DNAJA1, SYNJ1, ENSG00000280277, XBP1, ZNF251, SNORD26, DAP, ENSG00000148362, AMT, NKAPP1, PSMA1, TMEM201,
LINC02325, ENSG00000226425, SDHAF2, HARS1, ENSG00000224647, PRMT2, ENSG00000267737, CWH43, MIA2, ENSG00000255595, GPR6, AC099343.2, PYCR2, ARNT2, CEP68, MEPCE, GPBP1, POU3F3, ATP2B1-AS1, ENSG00000272916, ABCA2, COPS7A, LOC124900538, IMPACT, GFOD2,
GCH1, DCAF11, ENSG00000248127, DNAJB14, SLC2A1-DT, SNORD12C, ENSG00000283233, TMF1, ENSG00000260430, GAB2, PLCL1, TIMM50, LTV1, SRSF2, AC008555.3, CD99P1, BAIAP2L2, SH2D4A, LYPLAL1-DT, MIR375, GPR12, STT3A, C21orf58, LMAN1L, LOC100421468,
SCUBE2, C12orf43, HIGD1A, TIMM29, RCOR2, ENSG00000225914, ENSG00000255864, SHC2, C1orf56, ITPKA, URGCP-MRPS24, CDK5R1, MAGOH, OPTC, INTS6-AS1, ENSG00000257800, TMEM230, TMEM200C, ENSG00000266824, ENSG00000267239, LOC100996437, MAP3K6, H2BC21, SNHG11, LITATS1,
ENSG00000223745, ENSG00000230658, H6PD, RAB22A, MIR1915, ERICH6B, HERC4, LANCL2, AKIRIN1, RUNX3, METTL9, PI4K2A, SHMT2, UVSSA, POLE2, OSCP1, ENSG00000272297, PRCC, CBR3-AS1, NDUFAF1, TP53TG1, CLIC3, AC005323.2, HNRNPH3, AVPR1B-DT,
ENSG00000219392, LDHD, RPL7AP8, ENSG00000279650, KDM7A, EPC2, VSTM2B, DCP1B, ARMCX2, NALF1, CLTA, AC022916.1, DAB1, ZFYVE28, ENSG00000273677, CAPG, DUSP1, PFN3, BRWD3, STAB2, IPO7, B4GALT4, KIF16B, ITGA7, MIER1,
MED6, ELOA, TM9SF2, MATN1, SPAG1, C17orf113, ENTPD8, INO80E, AC008763.1, ENSG00000280916, CBY1, MRPS7, ENSG00000251405, SNAP91, ENSG00000266120, IFIT1B, SLC45A3, MEA1, KIAA1191, TIMM13, PSMD10P3, CSRNP2, YKT6, RPL24, ADRA1D,
DNAJC17, CMKLR1, SLC2A13, H2BC6, ENSG00000205534, HACD2, NPR2, ENSG00000219993, ENSG00000223799, UBLCP1, SRCAP-AS1, ENSG00000250538, ZNF75A, MAFA, AC106875.2, RNF220, BBS9, ATG9A, DNAJC6, ENSG00000265008, OGT, TMEM45B, LRRC23, UTS2B, BHLHE22-AS1,
ENSG00000236822, TRIM16L, HOXA5, STRN, CDRT8, ENSG00000151067, RAB4A-AS1, CDH12, PNPT1, B4GALT6, ZNF773, KIF17, STK32A, NME6, ENSG00000263627, GNPAT, SNX25, PARVA, GATM, CEACAM7, AC020910.5, ATP5MC2, KLLN, GSEC, HMGCR,
AC004839.2, NPPB, RNU6-804P, PPP2CA, ARHGAP27, GPX4, COQ10A, VIPAS39, PITX2, TCAM1P, GNAO1-DT, RAB8A, COX19, BAP1, MYORG, PRIMPOL, SKOR1, ENSG00000251162, SNHG8, DBF4, NXPE3, MOAP1, ACER2, IFT52, EEF1A2,
SREK1IP1, CLSPN, ITPA, VPS9D1, SERINC5, RAMAC, YWHAQ, EVI5L, SNAP47, SGO2, ENSG00000273047, AL592494.2, TNS1, RBM12B-DT, TTC21B, LINC02777, NDFIP1, P2RY1, RGS16, KIF3B, FHOD3, AKAP5, NEURL1B, VAC14, ZRANB2,
SPSB1, MEF2D, MIR3621, DNAJC3, INPP5F, NRXN2, WSCD1, ENSG00000176222, GDF1, ENSG00000275468, LRP1B, ENSG00000197536, KCNB2, MTDH, PARPBP, EBP, AMZ2, SCARA3, WDR70, MFN1, FBXW9, A4GALT, MRTFB, SCG5, CERK,
LRBA, BASP1-AS1, GPR27, RABL3, CACNA2D2, ZNF467, MIR4435-2HG, MIR4497, NDUFV1, UHRF1, EFS, BNIP3P39, MLXIP, COG8, ENSG00000282836, BORCS5, DENND2A, ENSG00000251604, ST3GAL6, ENSG00000229715, SMIM7, GRID2IP, ATXN2L, AKT1, TMEM41A,
UPK1B, ENSG00000269921, GOT1-DT, FASTKD2, POMGNT2, CEP250, SLC13A5, LUC7L, CARM1, ADGRA3, DMPK, LINC01132, RCCD1, ZNF785, C11orf65, MTMR4, MAPK12, PABPC4, MPI, AC120114.2, H1-9P, MRPS11, SNX32, SPRYD4, LOC107987282,
ENSG00000270412, CYYR1, CCDC178, ENSG00000266955, BOLA3-DT, RANBP3-DT, ENSG00000239911, ENSG00000279584, LOX, C18orf32, ADAM29, ZNF761, SOS2, ENSG00000227295, ENSG00000227036, SFTPC, PTCH1, PPP1R35-AS1, DIP2A, ZBTB10, SEMA5B, PLEKHG5, COPB1, RPS15, AHCYL2,
AP2M1, HMGA1, HLA-DPA1, NDST3, ENSG00000255401, GOLPH3, BICDL1, Z93930.2, ICAM1, CFAP298-TCP10L, MARCHF4, SYTL1, SRRT, DEXI, ABHD3, LOC105369995, MXI1, AC114781.2, KIAA1210, ENSG00000253269, ENSG00000226977, RIPOR3, ORAI3, MALAT1, ENSG00000250384,
LINC02381, RHOF, MIR5584, ATG4A, NREP, MED13, SKIC2, PEX7, BMAL2, BCAP31, SDK1, CRMP1, G6PC3, WWP1, TMEM52, EXD1, AC011389.2, LINC02739, FICD, ENSG00000197912, DOT1L, DLK2, AC010319.3, ZFTRAF1, UPF2,
NR4A2, RCSD1, TRMT5, TH2LCRR, FERMT1, TRPC3, TRIM29, AL035420.3, LOC107985532, FH, PHF13, TMEM254, SPNS1, CSTB, POPDC3, TMEM86A, AC068580.1, KLHDC9, ENSG00000228144, IQUB, ARID1A, TAF8, VRK2, MON1A, ENSG00000259917,
FAM240C, ATP6V1H, TMEM168, XKR8, FRG1-DT, NAALAD2, RXFP3, RNVU1-27, MPDU1-AS1, RNVU1-22, NUP93, CNNM3, BCAN, ZSCAN30, MTUS1, ENSG00000228201, UBA52, TRIM25, HBEGF, ENSG00000233854, GAS2L1, HNRNPK, ALG9, SLC35F1, AL109976.1,
MTCL2, ENSG00000263063, DIO3, BMP2K-DT, ARL14EPL, NEDD9, AL353803.4, TRAV22, C11orf91, TFAP2C, KCNQ1, PRKAB1, KNOP1, APBB3, AMMECR1, BOP1, ENSG00000249898, ENSG00000280032, USP44, PLEKHA3, RGMA, ZNF518A, PKD1-AS1, MOGAT1, RO60,
HEATR5A, B4GALNT4, LEMD2, RBM39, MAPK3, ITGA6, DYRK3-AS1, AC005486.1, ENSG00000265257, RNF38, AC114271.1, FPGT, PPP3R1, SMIM19, ELAC1, PLEKHA5, CTSZ, SLC8A1, PPA1, PARG, CDA, ZNF146, CCNL1, SNX33, ANP32A,
BIK, TDRD3, CACNB4, CH25H, RNF13, COL1A1, SLC52A1, MRPL4, MT-TN, HAUS5-DT, KIAA0586, GALNT11, RNU2-17P, TRA2B, DYSF, DDX55, SLC33A1, ST20-MTHFS, RPL18, ENSG00000215105, RPL34-DT, LINC02609, TTLL3, MMP24OS, ITGB3,
LINC00665, CARS1, ENSG00000267110, FOXD1, SETD1A, CNP, AC025265.2, ENSG00000267629, SLC25A17, PKIB, EP300, PIGO-AS1, EXD2, SFMBT1, LRRC45, ENSG00000269800, RARB, GGA2, PPP4R3B, Z98752.4, MIR132, AC012368.1, CAMK2N2, DMP1-AS1, ENSG00000258691,
NQO2-AS1, FAR2P3, KAT14, SHISA8, MRPL16, SLC49A4, CEP57L1, ENSG00000243300, LYPLAL1, TNPO2, ANP32E, TIMM23, EDARADD, PIGL, FAM13C, SSU72, EP400, DGCR8, TTLL6, TSNAX-DISC1, ADI1, MED8, SIK2, CBX4, MIR4674,
LY75, AC021242.3, MICA, ENSG00000145979, AL162412.1, NPL, DLX1, ENSG00000276958, TMEM100, CDC25A, JARID2-AS1, DRC1, MYCL, AC090607.5, ZNF354C, TRRAP, WIPF3, RBMX2, YBX2, ENSG00000270982, ANKRD11, ACTR3, POMP, FNIP1, NPLOC4,
STRBP, WDR5B-DT, MORN5, KANSL3, IMMP2L, CEBPB-AS1, BMAL1, MRPS2, PLEC, NOD2, KAT2A, CCDC42, CCDC169-SOHLH2, SLFN12, ACAN, LRRC28, TMEM233, JMJD7, ETFB, DOC2A, DMAC2, PRKCQ-AS1, EMID1, RGS12, MTURN,
FITM2, POT1, TTTY15, ARHGEF37, QRFPR, EPHA3, GOLGA8B, BARHL2, MIS18BP1, CDCA7L, RPL35A, PDK4, LOC124901355, SPRED2, MRPL33, SNORD36B, PARN, ERBB4, RASSF8, PRRG1, DBP, CEP72, ZNF284, RAB11FIP4, TNPO3,
NAPG, PTHLH, AC026691.1, AC008734.2, ZBED3, MNT, BRIP1, ENSG00000268186, SNORD104, ASAP2, SLC25A37, BIN3, VCL, PBX2, ANKRD53, ACOT1, HADHA, KIRREL1, ENSG00000270705, ENSG00000247317, PIK3C3, MYO7A, COL27A1, EPHA4, AC079790.1,
AC012508.2, ENSG00000214890, ENSG00000231703, VSTM4, EEPD1, ILF2, GLYR1, AGPAT1, LOC124903398, SEH1L, CDIN1, AP4M1, PPAN-P2RY11, TTLL13, HSD11B2, ANKK1, KRABD3, AC090260.1, LARP7, UBAP2L, PCDHA4, MMS19, LINC01456, KLF3, LINC01072,
MUTYH, IGF1R, DERL2, POLH, RCC2, ENSG00000225975, ENSG00000277922, AC020978.4, MYH9, DOCK8, BDP1, KANTR, AC243571.2, MYNN, HKDC1, CBL, NDUFS7, ZNF394, MIR184, ARHGAP45, AC084809.1, SLC25A26, ENSG00000244513, BCL2L2-PABPN1, UBE2F-SCLY,
EHD3, LINC02539, CSTF1, SLC6A12, LSM2, ZNF610, GPR61, FRZB, ODF2, SLC22A23, ZNF425, PHF1, NHSL3, NUP188, SLC1A2, ENSG00000280778, HGH1, CYB5D1, ZNF143-AS1, ENSG00000260493, ARHGAP29-AS1, BAIAP2L1, AC055811.3, EDNRA, WEE1,
CNOT4, ENSG00000240524, AL031710.2, RITA1, ZNF365, ELOVL2-AS1, DDX46, COPS4, ENSG00000241102, PLCH1, TRIM27, MYO15A, ZMAT1, IBA57, ZNF529, ADRM1, ENSG00000283619, OVOL1, CDYL2, FAM219B, JAK1, NDST1, RELN, DUSP13B, VPS45,
CAP1, LINC01844, EXT2, TNKS2-DT, PPAT, AC015802.5, TPRKB, RNA5SP18, SSH3, CFAP263, KNDC1, MIB2, SCAPER, PPP1R7, PELP1, ENSG00000234076, RNU6-611P, ANO4, KILH, CLXN, NRSN2-AS1, ALAD, ENSG00000250222, TMEM121, CCDC88B,
CAMK4, PIANP, MIR4458HG, NPHP3-AS1, MED24, FYB2, BMPR1A, HPCAL1, IQCE, AURKA, SYT4, ZNF300, AK5, ZNF536, ID4, FMO5, SACK1F, ENSG00000255921, NIBAN1, TAB1, ODAD4, MARCHF9, TTC33, ENSG00000269139, CA9,
PTER, GNG10, GIT2, LOC105369306, P3H4, CSNK1A1, UBXN10-AS1, ZBTB43, MYCBP2-AS1, COMMD5, PTGES3L-AARSD1, LRRC52, LOC124908064, MCM7, NEXN, RPS2, H4C6, ACKR3, UBA1, SNORA50C, EXOG, COMT, AL161782.1, SMC6, AC104564.2,
NFKBIE, SAT2, GPC3, AL355097.1, GEMIN7, CPEB2, APLP1, PAPSS1, PRKCE, MICAL1, FRS3, LBHD2, FMC1, RUBCNL, PARVG, AL035404.2, SRCAP, RMDN3, ZNF268, MAN2A1, MECR, ENSG00000272145, LINC02029, SNORA84, GPR137,
FBXO11, ITSN1, MIR503, SMIM15, CHSY3, DDX31, LIMS2, Z94721.1, PDYN-AS1, ENSG00000260404, ENSG00000276530, EOLA2, ENSG00000234233, DRD2, IRF3, BCDIN3D-AS1, ZNF790-AS1, SLC38A5, MTHFSD, TMED1, ENSG00000258285, TOMM20L, NAA38, ADGRL3, NLRX1,
SCGN, INPP4A, ADGB-DT, WDR45, ENSG00000279791, LHFPL4, CNTD1, ERCC6, CEBPA-DT, LRWD1, ASXL1, USF1, AEBP1, ENSG00000251322, TLE6, RNU1-5P, ENSG00000179277, ATP2A1-AS1, AL390816.2, FDXACB1, SHPK, TMEM116, GPS1, SMPDL3A, HS3ST4,
ZNF213-AS1, SLTM, AC010894.3, C1QTNF2, BAG1, NDRG3, DST, ACVRL1, ZNF48, AC242988.1, TRIP10, TRAF2, LAMB2, NR2C1, CTAGE7P, WHSC1L2P, ABCE1, PHYHIPL, FBXO15, MROH1, RNF31, NUP98, BUD13, ABCB8, GABARAPL2,
ENSG00000137843, CHCHD6, ZNF780A, MT-TS2, SNORD46, SLC1A6, TRMT61B, HHAT, ANO10, EFEMP2, PPP4C, SERF2, PRR27, ENSG00000274775, AXL, ENSG00000260924, AARSD1, FAM135A, ENSG00000240063, PFN2, KCNJ8, NAA25, LRRC46, ZNF775, ENSG00000224318,
MAP3K9-DT, DIAPH2, GSTA4, MBL3P, ZNF555, VN1R103P, ENSG00000204053, NDST2, SYT9-AS1, POLK, DYNLL1, RAB37, C11orf52, PLXND1, PMS1, ATF7IP, GNB2, NTHL1, PREPL, GLS, TIGD1, SCUBE3, ENSG00000145391, ENSG00000259363, UNK,
CREB5, AL513320.1, NAAA, UQCR10, ZPLD2P, DHDH, SYT7, TINF2, PGLS, ENSG00000197099, ZNF547, METTL21A, TTC3, FENDRR, CNKSR2, ENSG00000265118, RALGDS, ACTR2, PASK, AP003068.1, RUBCN, ZHX1-C8orf76, APTX, IGF2R, AC020922.3,
ENSG00000228043, WDR53, PRKACA, EMC1-AS1, AC083880.1, EPHA1, BFSP2, TRBJ2-5, ZNF516, NDUFA6, ERBIN, C8orf34, PPIH, PYY, GEMIN2, ZNF92, UBXN2A, ZDHHC15, LINC02028, COLGALT1, WNT9A, TSEN2, FZD5, EVC, EMILIN3,
DIS3L, TNC, SNAPC4, KDM5A, NABP2, HTR7P1, JARID2, POLR1B, MAP4K1, ATXN8OS, DNAH3, HDAC7, FAM78B, RPL7AP40, SACM1L, PLEKHO1, CHMP4A, DACT1, GM2A, LOC124907878, LYPD5, AP4S1, MAP3K4, ANTXR2, RNF145,
SOCS2-AS1, FZD8, FAM86B2, TOR1AIP1, GABRD, PHAF1, ENSG00000250564, PIGU, MRRF, TNRC6C-AS1, LVRN, XRCC4, PDSS2, SKA2, AL391069.3, CHD2, MTX2, ENSG00000259347, AKAP17A, EMILIN2, NUDT6, ENSG00000258202, POC5, CDC26, AC087239.1,
TMEM40, SEPTIN11, LRP8, AC010719.1, AC024619.1, PTGS1, FABP5, DPM2, RTCA, FAM120AOS, ENSG00000233730, AC010761.6, ENSG00000229666, ZNF423, COQ6, SH3PXD2B, FEV, LLGL1, SYN3, PGCKA1, APLNR, MIA2-AS1, DUT, NKIRAS1, BBOF1,
ENSG00000257433, PLEKHB1, UBAP1L, IMP4, STX6, ATXN3, RN7SKP57, LAMP1, GUCY2D, TSKU, RWDD1, NUP42, COX5A, CDK2AP1, ANKRD35, ENSG00000253919, KLHL13, PHTF2, SLC4A7, RTTN, PALLD, ENSG00000227001, AC040934.1, KIF13A, SNU13,
RN7SL2, METTL25, EMSY-DT, LINC00662, ENSG00000276302, COX4I1, SPIN3, SCARA5, ANXA2, CCDC88A, CYP26B1, MIR145, ZNF486, NALF2, ENSG00000159216, ENSG00000272081, SEZ6L, SNRNP40, NAP1L4, SS18L2, AURKB, AC114956.1, SLC29A1, VGLL3, LOC284798,
DSC2, SNAI3-AS1, DPEP3, SEC63, RIC8A, GSK3A, TMUB1, DAD1, PAWR, CCDC47, SPATS1, MIR4999, TRIB3, HS6ST3, MRPS14, ENSG00000259595, CNIH3, CORO2A, SPTBN4, KCTD1, ANKHD1-EIF4EBP3, AC009097.2, HTR7, CCT5, RALGAPB,
ARHGAP27P1-BPTFP1-KPNA2P3, MADCAM1, AC010223.1, AC008572.1, ZNF83, CYP1B1-AS1, VENTX, RBPMS, AL691432.2, PPP1CB, HNRNPL, VEPH1, GFUS, CCDC15, NLRP14, RAB6B, PDE2A-AS1, CD2BP2, SNRPB, CAMTA2, GAS5, ENSG00000225407, USP38-DT, LCOR, NRF1,
MBOAT7, LMAN2, GLRA1, CLUH, ENSG00000226900, MKX, KIF12, LOC646548, NIBAN2, MAFG, NOXA1, CHAC1, ENSG00000268870, AC068205.2, SVOP, PLD2, ARNT, LLGL2, TRMT61A, SLC2A4RG, PHKA1, ATG4D, LMTK3, LOC105370921, TEKT2,
PHF14, LINC02572, NFE2L2, EIF2B5, CENPW, NOL8, ENSG00000223749, C1orf159, PEX3, MIR4642, FRG1, CRTAC1, RNF7, SHLD3, NCOA6, RAD51AP1, ZNF487, TRMT13, CYSRT1, LINC01550, C18orf54, BRPF3, B3GALNT2, DALRD3, ENSG00000162840,
CHAC2, AL365295.1, C5AR1, SCHIP1, ANKRA2, C11orf68, SH2D5, NRCAM, TNFSF12, IRF1, STAC, ENSG00000272277, PDXDC2P-NPIPB14P, TACC3, FBXO2, ZNF558, AC120024.1, CDYL, HSPB9, ANKRD24, RNVU1-1, BTN2A1, AL031848.1, FARP2, ZFP30,
AC005288.1, CRYM, CHKB-DT, EML3, RGS9BP, C9orf43, COMTD1, SCIN, DAB2, AL591845.1, PAN2, MYBPC2, NPHS2, H2AZ2-DT, ENSG00000259867, ZRSR2, LYSMD2, DEK, APBA1, FAM174A, DRC8, ARHGAP4, EXOSC7, HAUS3, C4orf50,
LUC7L2, NGEF, NIPSNAP3B, RABL2B, ARHGEF9, PMEL, HAND2, ZFP69, MYBL2, EXO1, HCN3, LINC01305, AKAP8L, GNAO1, SURF2, DACH1, DGUOK-AS1, POLR2D, GRK4, AC008507.2, NRG4, MRPS33, SANBR, RBM12B, ENSG00000230216,
TRAK2, GFAP, TCIRG1, RPL7, SLC15A1, PABIR2, BAZ1A-AS1, ABCB9, FAM131B-AS2, SNX15, ENSG00000234352, ENSG00000174840, ANKRD63, RELCH, KPNA2, QTRT2, TTC38, PPM1F, CALCOCO2, PAH, APH1A, SZT2, RGS5, TEKT5, USP40,
USP7, TEKT1, GPX3, SIGMAR1, ENSG00000233108, ENSG00000254635, ENSG00000272556, FIZ1, SAMD4B, ADCY10P1, CCDC78, CFAP43, AGO2, PFDN4, HDAC5, ADAMTS9, MAPK6-DT, ENSG00000263293, TJP1, FMOD, SYT6, HMGB4, ENSG00000259784, VPS35, PAX9,
JPT2, RPRD1B, PDPR2P, LOC105372480, CARD10, SLC36A4, ENSG00000167807, KLHL17, ACCS, ERGIC1, UAP1, BCL10, RSBN1, SLCO5A1, SNHG12, ELOVL3, VPS36, HAPSTR2, STRN4, CYTH4, PROM1, CDH6, ENSG00000276141, THAP9-AS1, NCOA2,
CARS2, GLCE, PPCS, SLC37A1, ENSG00000260565, FBXO34, PSMD7-DT, PCMTD2, SFI1, FKBP1A, ENSG00000266149, UCK1, METTL14, FASTKD4, NAGK, ZNF891, DPP3, ENSG00000213881, RNY3, GALNT2, CHCHD4, CA14, IL15, GPAT4, RCHY1,
ATMIN, CISD1, HDAC1, RAET1K, ENSG00000270330, KHDC4, PLEKHG4, LOC105373888, PCNX1, LINC02900, NTN4, DIXDC1, EMC6, ENSG00000259424, RAB26, PCNX4-DT, TAGLN, AP1G1, WFIKKN1, KBTBD6, PIWIL4-AS1, PPM1N, NELFE, CDC23, ZNF781,
RNF207, NAE1, DNAJA3, ZNF69, SF3B1, SAMM50, AC119396.1, EVL, PINK1, CHERP, SLC35D3, AL359317.1, ENSG00000228327, ENSG00000277142, SOX1, AMDHD2, C13orf46, TBX1, KNSTRN, AC104187.1, TAF9, NUP43, ZNF263, PSMB7, IRF8,
ENSG00000227644, ZSCAN2, ZBTB39, ZNF682, PDCD2, ARHGAP11A, ADAP1, GINS2, MRPL52, NOC2L, TMEM120A, SLC22A17, CD8A, AC011468.5, AC051619.8, DNTTIP2, EYA1, ZBED4, LZIC, PNMA2, ENSG00000269590, ANKRD42, NXF1, ENPP2, IL7,
SF3B2, IL6ST-DT, ENSG00000227634, ACAT2, ENSG00000159712, FXYD5, SOX2-OT, FILIP1L, RGS22, EXTL1, ADCK2, C2orf15, TEX2, MT1JP, FBXO24, B4GALT1, ADRA2C, CLPTM1, FAM120B, MAP4K4, PPP1R13B-DT, HLA-DPB1, QTRT1, USP33, ENSG00000271192,
ORC6, COMMD1, NOX5, CELF4, ARHGAP22, PRPS2, FAM114A1, THEM6, H1-4, ATP2B4, CLN8, QRICH2, FCHO1, ENSG00000226330, ATP8B4, FASTKD3, CRTC3, CTPS2, C1orf210, NFIX, ALDH4A1, ENSG00000235790, MLF2, DNAJB5-DT, AC010913.1,
AC130710.1, DGKZ, HYAL2, TSSK3, RAB11B, MHENCR, PDK3, TMEM221, AC113391.2, ATP5F1E, ENSG00000235108, CHMP2B, TTC28, DICER1-AS1, LDHA, LARP6, AFMID, TAC1, LINC01623, NDUFB5, NLRC5, AC091564.2, SNAPC2, NOD1, RAD18,
STXBP6, RNA5SP207, ENSG00000275198, SYT3, E2F7, SLC25A35, RBM17, LOC105373346, IRGQ, MATCAP2, SLC16A2, RBFOX1, ENSG00000270673, BTN2A2, ENSG00000257839, SMIM2-AS1, DENND4C, DHX38, RNVU1-2A, HNRNPA2B1, VWA3B, RNA5SP243, POFUT3, MT-TY, LOC124905258,
PIGT, NPC2, ALDH18A1, DKK3, PPL, USP1, PPIC, SMAD3, ALKBH8, FIGN, POU2AF3, PIAS1, SHOC2, PIK3CD, HES5, TMX4, SMIM43, PTPN1, MIR4281, RPL35, NIPAL2, ENSG00000242337, SNHG5, FBXO38, GGA1,
ENSG00000233639, ZCCHC18, SLC39A13, ENSG00000242507, ZNF511-PRAP1, COPS2, RPRML, UXS1, FLJ30679, IFT25, TLE1, TECPR2, FAM110B, ENSG00000258325, SESTD1, SRPK1, MDGA1, POLR2C, CALU, EMSY, POLE, UNKL, DNAH14, SCNN1G, TMEM184C,
ENSG00000242140, ENSG00000267280, JSRP1, RAB9B, ARRDC3, RPS27A, ENSG00000275656, PUS1, OSBPL5, ENSG00000244153, ENSG00000251161, ENSG00000258674, GTF2A1, FLOT2, BLTP3B-DT, ENSG00000277994, RAD54L, TSPAN5, BOC, ENSG00000263958, ENSG00000254151, PURB, WDSUB1, TACR3, ZNF143,
ING2, NUDT5, L3HYPDH, PEX13, VCPIP1, CFAP221, UBOX5-AS1, ELP1, MED23, ASB8, MIR3150BHG, TP53I3, CHCT1, DPP6, RIC3, ORAI2, PSMA5, MIR301B, MYO18A, VMP1, RHOD, ENSG00000271474, RAB21, SYNPR, FKBP15,
TSR1, KCTD21-AS1, ROCK1, PPP1R37, USP46, COX17, SMIM13, REPIN1, ARHGAP10, EDRF1, DNAH2, PM20D2, ENSG00000228293, TMEM68, AC025766.1, ZNF470, IL18R1, FGFBP3-AS1, LRRC75B, SNRPB2, TOB1-AS1, GIT1, WDCP, FHOD1, ZNF653,
ABCG4, DARS2, TPD52L2, EHMT1, ZNF691-DT, CETN2, DNAAF11, MRPS10, SLC41A3, ARHGAP1, DRAXIN, ENSG00000245768, NOA1, VLDLR-AS1, TNFRSF19, GAR1, ENSG00000259430, SLC35F5, TEAD3, NSMAF, DDIT4L, GTF3C3, TNFAIP1, ATM, ALDH1A2,
RNF5, GPATCH4, AC006213.2, AC084262.1, QRICH1, ENSG00000273724, PTPRM, MME, MAP3K15, FHIP1A-DT, B9D1, NSD2, DENND4A, HINT3, CACNG5, ATF6B, SCGB2B2, GNG8, FAM114A2, MSH5, IGFLR1, DDIT4, NR5A2, PYGO2, KIF21A,
KARS1, CRIM1-DT, PCGF1, CCDC66, ENSG00000283549, MUL1, STXBP5-AS1, AKR1B10, AP006287.2, AKAP13, LINC00632, HLA-DRA, ENSG00000256407, FOXO4, MSRB3, ENSG00000234062, WDR90, EZR, ZSWIM2, BIRC3, TGILR, RNF41, FGF14, PPP1R2, CPB2-AS1,
NKX6-1, DTX3, CDH8-AS1, ENSG00000255236, EPPK1, ESPNL, IQCF3, GSN, COPS9, DUSP12, MRPL55, AC005225.2, TSPAN18, SART3, KDM4B, SMO, ZNF774, RBM18, HMG20A, SEMA6D, NCK1-DT, STAT2, ENSG00000256028, SMAD5, ZGPAT,
SNORD43, SH3TC2-DT, GAA, CCDC160, UNC5D, STAMBP, HOXA6, MARCHF10-DT, RNU6ATAC, ZNF615, LOC101929657, RFC1, TCF15, ASF1B, KLF5, OPA1, CNTNAP5-DT, TP73, SPTBN2, ARL2BPP10, QKI, ABHD12B, CPE, LTBP3, DPH3,
SMC3, ENSG00000144785, ZNF525, DTX4, F2R, FAM221B, ITGA9-AS1, RPP38-DT, TMEM231, SDHAP3, C8orf33, ARMC5, HMMR, ADCY6-DT, ZSWIM5, CEP192P1, WBP2, ENSG00000225640, CUX1, MEN1, AC008736.2, ARHGAP21, AL353708.1, MT1A, GMPPA,
WRN, FOSB, ERAL1, THOC2, MMP12, ANKRD44, ZNF329, RAB15, ENSG00000279865, PITPNM1, GRAMD4, C6orf52, CORO1C, AC107905.1, FP565171.1, TIMP2, THBS4, TMEM205, ABLIM1, FBXO5, PPIL6, BAG4, SIGLEC15, PDIA3, AL137224.1,
EIF4E3, SP110, NEK7, TOP6BL, SWSAP1, VAV2, GGCTP1, CNOT1, ZNF649-AS1, GJB6, WASF3, KBTBD3, SH3BGRL2, CLDN11, GJA3, ADAMTSL4, AL137784.2, TP53TG5, KCNK5, GRINA, PXDN, ENSG00000257818, PDPN, ADGRG2, SLC2A11,
PCGF3, MORC4, BBS2, ENSG00000259580, SELENOOLP, PARL, ENSG00000274086, FGD5-AS1, AC007637.1, PTPRG-AS1, LDHC, XYLB, TRAPPC8, GNMT, GULP1, DMD, AC026202.3, ENSG00000228616, RETSAT, SLC35B4, ENSG00000267340, PIK3R2, KCTD13, EMC10, CXCL10

Factor: KDM4A (lysine demethylase 4A)
